epiphyseal plate resting zone
Mus musculus, Alliance of Genome Resources curated wild-type expression

Identifier: EMAPA:38028
Parent terms: part of epiphyseal plate
Aspect: anatomical structure

Genes expressed here (13):
- Col11a1 (collagen, type XI, alpha 1): (TS23, RNA in situ) PMID:9560475
- Sox9 (SRY (sex determining region Y)-box 9): (TS23, immunohistochemistry) PMID:28059449; (TS26, RNA in situ) PMID:25446537
- Col2a1 (collagen, type II, alpha 1): (TS23, RNA in situ) PMID:17952091
- Matn3 (matrilin 3): (TS27, RNA in situ) PMID:22155508
- Myb (Myb proto-oncogene, transcription factor): (TS26, RNA in situ) PMID:25845979
- Foxa2 (forkhead box A2): (TS27, immunohistochemistry) PMID:35398294
- Zfp521 (zinc finger protein 521): (TS27, immunohistochemistry) PMID:19095088
- Ucma (upper zone of growth plate and cartilage matrix associated): (TS28, RNA in situ) PMID:22155508; (TS28, RNA in situ) PMID:18156182; 12 more
- Irx3 (Iroquois related homeobox 3): (TS23, immunohistochemistry) PMID:28059449
- Col11a2 (collagen, type XI, alpha 2): (TS23, RNA in situ) PMID:9560475
- Lasp1 (LIM and SH3 protein 1): (TS26, RNA in situ) PMID:19378260
- Matn4 (matrilin 4): (TS27, immunohistochemistry) PMID:11279097
- Foxa3 (forkhead box A3): (TS27, immunohistochemistry) PMID:35398294
